Organism: Homo sapiens
Source: Enrichr library Enrichr Users Contributed Lists 2020
Set type: gene lists contributed by users
Resource: https://maayanlab.cloud/Enrichr

Genes (38):
ABCB1 ALDOA ATP10A BMP6 CACNA1H CAPN13 COL6A3 CPS1 F11 F5 GATA3 GPI HMGCR INSR KCNH2 KCNJ11 LDLR LIPC MCCC2 MTRR MYO7B MYOC NADSYN1 NOS3 PAX6
PLAT PMS1 PYGB RXRG SERPINA1 SERPINC1 SERPINE1 SLC12A1 SLC4A1 SLC4A5 SORL1 TBX3 VNN1

Set: Mutant genes from normal sickle cell patients
